GO term: corticotrophin-releasing factor receptor activity
Species: Canis lupus familiaris
Database: Gene Ontology annotations
Description: Combining with the corticotrophin-releasing factor family of ligands, including the urocortins, to initiate a change in cell activity.
Identifier: GO:0015056
Parent terms: is a G protein-coupled receptor activity
Aspect: molecular function
Evidence codes: IBA biological aspect of ancestor; IEA electronic annotation

Genes annotated directly (2):
- CRHR1 (corticotropin releasing hormone receptor 1): enables, IBA; IEA
- CRHR2 (corticotropin releasing hormone receptor 2): enables, IEA
